# Erythropoietic Protoporphyria

Organism: Homo sapiens
Source: DisGeNET, all sources
Class: Disease or Syndrome

Score 0.3 or more (4):
- FECH (ferrochelatase)
- AREG (amphiregulin)
- BTC (betacellulin)
- EREG (epiregulin)

Score 0.1 to 0.3 (2):
ABCG2 ALAS2

Score below 0.1, mostly text-mined (18):
ALAS1 POMC SLC25A37 CD38 HMBS HMOX1 PPOX SMARCA4 TFRC TXN TXNRD1 UROD UROS TNFSF14 SUCLA2 GDF15 CLPX HAMP

UMLS: C0162568
